normophosphatemic familial tumoral calcinosis
Homo sapiens, GenCC gene-disease validity submissions

Identifier: MONDO:0012502

Genes (1):
- SAMD9 (sterile alpha motif domain containing 9): moderate (autosomal recessive, Ambry Genetics); limited (autosomal recessive, ClinGen) PMID:16960814 PMID:18094730; moderate (autosomal recessive, Genomics England PanelApp) PMID:16960814 PMID:18094730; strong (autosomal recessive, Labcorp Genetics (formerly Invitae)) PMID:16960814 PMID:18094730; 2 more
